Relations of Homo sapiens CP in curated interaction databases, through Pathway Commons

CP interacts with AGPAT1 (BioGRID/HPRD) [PMID 15174051, 33961781]; AGR2 (BioGRID) [PMID 30575818]; APOA1 (IntAct/BioGRID/HPRD) [PMID 15174051]; APOC1 (HPRD) [PMID 15174051]; APOC3 (HPRD) [PMID 15174051]; ATP7A (HPRD) [PMID 11040994]; BTRC (BioGRID) [PMID 21988832]; C1QA (HPRD) [PMID 15174051]; C1QC (HPRD) [PMID 15174051]; CCR1 (BioGRID) [PMID 33961781]; CIR1 (BioGRID) [PMID 33961781]; CLU (BioGRID/HPRD) [PMID 15174051, 24981860]; CNMD (HPRD) [PMID 15174051]; CTSL (HPRD) [PMID 15174051]; DDHD2 (BioGRID) [PMID 33961781]; DDX31 (IntAct/BioGRID) [PMID 28514442, 33961781]; DNTT (HPRD) [PMID 15174051]; DYNLT1 (BioGRID) [PMID 28718761]; EGFL8 (BioGRID) [PMID 33961781]; ELOA2 (BioGRID) [PMID 33961781]; EPRS1 (BIND) [PMID 15479637]; FAM83C (HPRD) [PMID 15174051]; FGA (HPRD) [PMID 15174051]; FGB (BioGRID) [PMID 24981860]; FN1 (HPRD) [PMID 15174051].
CP interacts with GAST (HPRD) [PMID 463490]; GC (BioGRID) [PMID 24981860]; GDPD1 (IntAct/BioGRID) [PMID 26186194, 28514442, 33961781]; GJB5 (BioGRID) [PMID 33961781]; GNG8 (BioGRID) [PMID 33961781]; HBB (BioGRID) [PMID 24981860]; HOOK3 (BioGRID) [PMID 28718761]; HP (BioGRID) [PMID 24981860]; HPX (BioGRID) [PMID 24981860]; HSP90AA1 (BioGRID) [PMID 31273033]; HSPA8 (BioGRID) [PMID 32687490]; IGHG1 (IntAct) [PMID 15174051]; IGKC (HPRD) [PMID 15174051]; KLK10 (BioGRID) [PMID 33961781]; KRT1 (HPRD) [PMID 15174051]; KRT16 (HPRD) [PMID 15174051]; KRT9 (HPRD) [PMID 15174051]; LCN1 (BioGRID) [PMID 24981860]; LTF (BioGRID/HPRD) [PMID 10666301]; MACF1 (HPRD) [PMID 15174051]; MAPT (IntAct) [PMID 26402096, 35063084]; MATN2 (BioGRID) [PMID 33961781]; MBNL1 (BioGRID) [PMID 33961781]; MED20 (IntAct/BioGRID) [PMID 25281560]; MED4 (IntAct/BioGRID) [PMID 25281560].
CP interacts with MOCOS (HPRD) [PMID 15174051]; MPO (HPRD) [PMID 9097926]; NLRP1 (HPRD) [PMID 15174051]; NSD2 (IntAct/BioGRID) [PMID 24981860]; ORM1 (BioGRID) [PMID 24981860]; P2RX6 (BioGRID) [PMID 33961781]; PDE4B (HPRD) [PMID 15174051]; PEBP1 (IntAct/BioGRID) [PMID 31980649]; PHF11 (BioGRID) [PMID 33961781]; PLG (HPRD) [PMID 146197]; POLR3G (HPRD) [PMID 15174051]; PPP2R2B (BioGRID) [PMID 33961781]; PROC (HPRD) [PMID 2105310]; PRR4 (BioGRID) [PMID 24981860]; PTPN5 (HPRD) [PMID 15174051]; QDPR (HPRD) [PMID 15174051]; RABEPK (HPRD) [PMID 15174051]; RAD21 (BioGRID) [PMID 22145905]; RHBDD1 (BioGRID) [PMID 33961781]; SAFB2 (HPRD) [PMID 15174051]; SARAF (BioGRID) [PMID 33961781]; SCGB1D1 (BioGRID) [PMID 33961781]; SERPINA1 (BioGRID) [PMID 24981860]; SERPINA3 (BioGRID) [PMID 24981860]; SERTAD3 (HPRD) [PMID 15174051].
CP interacts with SETX (HPRD) [PMID 15174051]; SFXN4 (BioGRID) [PMID 33961781]; SLC40A1 (IntAct) [PMID 20817278]; SNX27 (IntAct/BioGRID) [PMID 28514442, 33961781]; SOX2 (BioGRID) [PMID 34732716]; SSUH2 (BioGRID) [PMID 33961781]; STATH (BioGRID) [PMID 24981860]; STX17 (BioGRID) [PMID 33961781]; TF (BioGRID) [PMID 24981860]; TNS3 (HPRD) [PMID 15174051]; TREH (HPRD) [PMID 15174051]; TRIM31 (BioGRID) [PMID 34650049]; TTR (HPRD) [PMID 15174051]; TXNDC2 (HPRD) [PMID 15174051]; UBE2U (BioGRID) [PMID 33961781]; VCP (BioGRID) [PMID 29540532]; ZBTB33 (HPRD) [PMID 15174051]; ZRANB1 (BioGRID) [PMID 35944360].
CP is in a complex with LTF (CORUM) [PMID 17511605]; MPO (CORUM) [PMID 17511605].